Organism: Caenorhabditis elegans
Source: WormEnrichr library GO Biological Process GeneRIF
Set type: genes linked to the term through PubMed papers that mention both

Genes (14):
- lin-45 (Raf homolog serine/threonine-protein kinase)
- glit-1 (Neuroligin-like protein glit-1)
- dop-3 (Dopamine receptor 3)
- nrx-1 (Neurexin-3-beta)
- grk-2 (G protein-coupled receptor kinase 2)
- ttr-33 (Transthyretin-like protein 33)
- nca-2 (Ion transport domain-containing protein)
- aipr-1 (AIP/AIPL N-terminal FKBP-type PPIase domain-containing protein)
- calu-1 (EF-hand domain-containing protein;Reticulocalbin-3)
- cho-1 (High-affinity choline transporter 1)
- ksr-1 (Kinase suppressor of Ras A)
- casy-1 (Calsyntenin C-terminal domain-containing protein;Secreted calsyntenin-1)
- hsf-1 (Heat shock transcription factor hsf-1)
- crt-1 (Calreticulin)

Gene list: neurotransmitter biosynthetic process (GO:0042136)
